Organism: Saccharomyces cerevisiae S288C
Source: Gene Ontology annotations
Aspect: biological process
Evidence codes: IDA direct assay; IMP mutant phenotype

Genes annotated directly (7):
- BI3 (cytochrome b mRNA maturase bI3): involved in, IDA PMID:11773622; IMP PMID:2538624
- BI4 (intron-encoded RNA maturase bI4): involved in, IMP PMID:8917309
- CBP2 (Cbp2p): involved in, IMP PMID:6348045
- MNE1 (Mne1p): involved in, IMP PMID:21257754
- MSS18 (Mss18p): involved in, IMP PMID:21257754
- PET54 (Pet54p): involved in, IMP PMID:9341683
- RMD9 (Rmd9p): involved in, IDA (part of regulation of mitochondrial transcription) PMID:33876744

GO term: mitochondrial mRNA processing
Steps involved in processing precursor RNAs arising from transcription of operons in the mitochondrial genome into mature mRNAs.
Identifier: GO:0090615
Parent terms: is a mitochondrial RNA metabolic process; is a mitochondrial RNA processing; is a mRNA processing
